# protein homotetramerization

Organism: Arabidopsis thaliana
Source: Gene Ontology annotations
Aspect: biological process
Evidence codes: IDA direct assay; IPI physical interaction; ISS sequence or structural similarity

The formation of a protein homotetramer, a macromolecular structure consisting of four noncovalently associated identical subunits.

Genes annotated directly (9):
- DHNAT1 (Thioesterase superfamily protein): involved in, IDA PMID:24100308
- DHNAT2 (Thioesterase superfamily protein): involved in, ISS
- AT1G01710 (acyl-CoA thioesterase II): involved in, IDA PMID:14660652
- AARE (acylaminoacyl-peptidase-like protein): involved in, IPI with UniProtKB:Q84LM4 PMID:12966075
- GAPA (glyceraldehyde 3-phosphate dehydrogenase A subunit): involved in, IDA PMID:16258009; IDA PMID:17947231; IDA PMID:22514274
- AT4G00520 (Acyl-CoA thioesterase family protein): involved in, ISS
- HDA15 (histone deacetylase 15): involved in, IDA PMID:32878973
- MGL (methionine gamma-lyase): involved in, IDA PMID:17169919
- MYC2 (Basic helix-loop-helix (bHLH) DNA-binding family protein): involved in, IDA PMID:28514654

Identifier: GO:0051289
Synonyms: protein homotetramer assembly; protein homotetramer biosynthesis; protein homotetramer biosynthetic process; protein homotetramer formation
Parent terms: is a protein homooligomerization; is a protein tetramerization
